Disease: Intrahepatic cholestasis of pregnancy
Species: Homo sapiens
Database: Orphanet rare diseases and associated genes
Description: Intrahepatic cholestasis of pregnancy (ICP) is a cholestatic disorder characterized by (i) pruritus with onset in the second or third trimester of pregnancy, (ii) elevated serum aminotransferases and bile acid levels, and (iii) spontaneous relief of signs and symptoms within two to three weeks after delivery.
Identifier: ORPHA:69665
Parent terms: is a Rare metabolic liver disease; is a Rare disorder related with pregnancy, childbirth and puerperium

Associated genes (4):
- ABCB11 (ATP binding cassette subfamily B member 11): major susceptibility factor, PMID:23022423
- ABCB4 (ATP binding cassette subfamily B member 4): major susceptibility factor, PMID:23022423
- ATP8B1 (ATPase phospholipid transporting 8B1): major susceptibility factor, PMID:15888793
- NR1H4 (nuclear receptor subfamily 1 group H member 4): candidate gene tested, (not yet assessed) PMID:23142591
